Organism: Homo sapiens
Source: miEAA, NPInter mature

microRNAs (12):
- hsa-miR-557
- hsa-miR-3177-3p
- hsa-miR-572
- hsa-miR-4259
- hsa-miR-507
- hsa-miR-1248
- hsa-miR-340-3p
- hsa-miR-129-2-3p
- hsa-miR-3151-5p
- hsa-miR-141-3p
- hsa-miR-185-3p
- hsa-miR-762

microRNA set: CPLX3
